2810021J22Rik
Mus musculus, miEAA, miRTarBase mature

microRNAs (9):
- mmu-miR-1195
- mmu-miR-1199-5p
- mmu-miR-139-5p
- mmu-miR-298-5p
- mmu-miR-3082-5p
- mmu-miR-3089-5p
- mmu-miR-5135
- mmu-miR-709
- mmu-miR-759
